Organism: Nakaseomyces glabratus CBS 138
Source: Gene Ontology annotations
Aspect: molecular function
Evidence codes: IEA electronic annotation

Genes annotated directly (2):
- CAGL0A03872g: enables, IEA
- CAGL0G07579g: enables, IEA

GO term: phosphatidylinositol-4,5-bisphosphate binding
Binding to phosphatidylinositol-4,5-bisphosphate, a derivative of phosphatidylinositol in which the inositol ring is phosphorylated at the 4' and 5' positions.
Identifier: GO:0005546
Synonyms: 1-phosphatidyl-1D-myo-inositol 4,5-bisphosphate binding; phosphatidylinositol 4,5-bisphosphate binding; PtdIns(4,5)P2 binding
Parent terms: is a phosphatidylinositol phosphate binding; is a phosphatidylinositol bisphosphate binding
